Organism: Mus musculus
Source: miEAA, GO Annotations indirect mature

microRNAs (9):
mmu-miR-124-3p, mmu-miR-190a-5p, mmu-miR-205-5p, mmu-miR-223-3p, mmu-miR-30e-5p, mmu-miR-324-3p, mmu-miR-377-3p, mmu-miR-677-5p, mmu-miR-9-5p

microRNA set: microtubule anchoring (GO:0034453)
